# Nausea

Organism: Homo sapiens
Source: Harmonizome dataset CTD Gene-Disease Associations
Set type: disease
Association: gene-disease associations by manual literature curation
Measurement: association by literature curation

A sensation of unease in the stomach together with an urge to vomit. (Human Phenotype Ontology, HP_0002018)

Genes (2745):
ABCB1, TNFRSF10A, TNF, IFNG, IFNA2, POMC, CASP3, CYP3A4, BCL2, IL6, BAX, FOS, SLC22A2, CAT, IL1B, PRL, TP53, MAPK1, VEGFA, CYP1A2, MAPK3, CCL2, JUN, CASP9, PTGS2,
CDKN1A, RELA, BCL2L1, CASP8, NOS2, CXCL8, AKT1, CYP2D6, NFKB1, MPO, HMOX1, NFKBIA, SOD2, GSTP1, FAS, TGFB1, CYP2C9, CASP7, REN, ICAM1, BDNF, VCAM1, EGR1, IL10, DDIT3,
IL4, ALB, STAT3, CYP1A1, TNFSF10, CCND1, KCNH2, ABCC2, PARP1, ABCG2, ABCB11, MYC, ABCC1, IL2, EGFR, CDKN1B, NR3C1, LHB, CYP2C19, AGT, GSK3B, EDN1, BIRC5, IL1A, CLU,
TIMP1, SERPINE1, XIAP, MAPK8, PPARG, CYP3A5, CYCS, SOD1, GADD45A, PCNA, FGF2, CDK1, RB1, IGF1, ABCC3, NPPA, FASLG, MCL1, DRD2, H2AX, CCNB1, COL1A1, CDK2, ASNS, NUPR1,
NR1I2, NGF, BAK1, LEP, MMP9, CCNA2, AVP, TAC1, MMP2, HSPA5, APP, CTNNB1, OPRM1, PLAT, MAPK14, NFE2L2, THBS1, GFAP, CES2, NOS3, UGT1A1, CTSL, CYP2C8, HIF1A, TYMP,
ATF3, SLC22A1, MDM2, ABCC4, VIM, FSHB, TH, FASN, TAGLN, CREB1, CASP6, TNFRSF10B, ALDH1A1, MGMT, FN1, CCL3, EIF4EBP1, TYMS, HSPA1A, CXCL1, CEBPB, INS, F3, CCND2, SPP1,
ERBB2, GSTM1, ODC1, DUSP1, ATF4, NPY, NQO1, DRD1, S100A9, CD44, SLC22A5, IGF1R, CYP2E1, NPPB, BCL2L11, SLC2A3, JUNB, CFLAR, CRH, CCNE1, BIRC3, BNIP3, E2F1, BID, G6PD,
BAD, HMGCS1, GCLC, GSR, HSPB1, TFRC, SREBF1, CXCL10, CDKN2A, SGK1, CYP1B1, CCL5, CASP2, TRIB3, CCND3, LCN2, CALCA, GJA1, CYP2B6, PPP1R15A, ID2, GAL, GPX3, POR, ARC,
GPX1, DDIT4, HSPA8, MMP3, CSF2, SNCA, SLC22A7, TOP2A, IL5, GDF15, MBP, TLR4, ATP2A2, CTSB, TNFRSF1A, RGS2, FOSB, INHBE, CDH1, PRKCB, SLC2A1, EGR2, CYBA, WIPI1, NRP1,
ADRB2, HERPUD1, DUSP6, CRYAB, COMT, STAR, MMP13, AIFM1, CDK4, BTG2, CHEK1, PDE4B, S100A8, CPT1A, MAP2K1, G0S2, TGFB2, CEBPA, ATF2, MMP1, ADRB1, UCHL1, SLC22A3, ATF5, ADIPOQ,
PTGS1, CTSD, SCD, FABP1, HSP90AA1, HTR3A, FYN, PRKCD, CDKN1C, RRM2, TAT, LPL, CALR, KRT8, MAPT, CDC25A, OPRK1, PLA2G4A, F2, PENK, STMN1, SLC6A4, SAT1, EPO, FDFT1,
FOXO1, BBC3, MAOA, TIMP2, IGFBP3, APEX1, CD36, GAPDH, EGF, UBC, PROC, ABCA1, ACHE, APOE, CCNG1, CXCL2, NR1I3, BIRC2, GH1, GCLM, MYH7, EIF2AK3, DEPP1, XDH, FHL1,
IER3, HBEGF, IRS1, VLDLR, SP1, GSTM3, SRGN, CRP, CCNG2, OXT, MKI67, CCNE2, ACTA2, NOS1, CASP12, MTHFD2, INSIG1, CCN2, NR4A1, FADS2, HTR1A, SLC29A1, NTRK2, LDHB, CREM,
GAD1, KDR, PPARA, SELE, TCF7L2, PRDX2, SLC3A2, CDC6, ALDOA, SQSTM1, TNNI3, TJP1, LOX, NR0B2, COL1A2, STAT1, CITED2, VWF, TUBA4A, EPHX1, MSMO1, DCN, XBP1, DPYD, CASP1,
HRAS, ESR1, PLCB1, HSD11B1, SERPINA3, TMEM97, SERPINB2, RHOB, UGT1A6, CDK5, CASP4, MAPK9, EDNRB, CHEK2, TIMP3, SLC22A8, ITGB1, POU5F1, CYP11A1, S100A4, UCP2, HSPD1, MALAT1, SULT1A1, PTEN,
GNAI2, HTR2A, ABCB4, ALAD, CKB, GDNF, PTK2, MTOR, AKR1C3, ASAH1, TNFSF9, RPS6KB1, TXNRD1, PPP2CA, VGF, CAMK2A, HTR2C, VDAC1, CP, MAP2K2, H1-2, IL12A, UBE2C, NEDD9, PLAU,
GAP43, IGFBP1, EIF2A, PDGFRB, EIF2S1, BCAT1, COL6A3, MAP1LC3B, PPARGC1A, ASS1, INHBA, DHCR24, GABRA1, PMAIP1, COL3A1, GCH1, PRLR, GLUL, UNG, PRKCE, IL1RN, UCP1, MT2A, ALAS1, IL18,
BRCA1, HSF1, ATP1A1, VCAN, HMGCS2, ME1, TNFRSF11B, HSD11B2, ERBB3, SLC22A6, TPM1, LDLR, CNR1, BTG1, HMGB2, DHFR, NES, GSTM2, TGFA, GATA3, IL12B, SRC, APOB, LBP, CXCR4,
GADD45G, SPARC, PHGDH, HADH, TEK, NOX4, ITPR1, DBH, PIGA, MAP2K6, CX3CL1, MSH2, CCN1, GABRG2, HPGD, MAP2K3, HOMER1, TFPI, CHAC1, NDUFS8, SLC40A1, CCNB2, ATM, EPCAM, TGFBR2,
C3, CD14, XRCC5, ECHS1, ARF1, RAF1, AHR, TPI1, DNAJB1, MAP2, NME1, HMGCR, HSPA1B, TNC, HSP90B1, FKBP5, APAF1, GPX2, TRH, NR2F1, CAPN2, IGFBP2, DIABLO, ENC1, SDC2,
LAMC2, MYH6, BMP4, KRT18, PRKCA, GUCY1B1, ALDH2, PLG, GSTT1, SQLE, ACTG2, HPN, BECN1, KLF4, GCG, OPRD1, CKM, DKK1, AKR1B1, COX6A1, PAK2, GADD45B, COL4A1, SLC7A11, SLC6A3,
PROS1, HGF, TANK, PKLR, JUND, GEM, PSAP, S100P, LSS, UGT1A8, PIR, PRC1, LGALS3, S100B, NBN, GATA4, GAMT, STAT6, TFPI2, SLC25A4, HTRA1, PDYN, CDKN2C, LTF, UGT2B17,
MT1A, RGS4, CAV1, ITGA2, MYB, HSPE1, PTGES, EPOR, GOT2, SERPINE2, PHLDA1, TNFAIP3, LDHA, ACO2, FMO1, TPD52, ABCC6, HMGB1, CYP2A6, LYN, ADCY7, HPCAL1, NFE2L1, PHB1, KIF20A,
FOSL1, EFNB3, FLT1, NDRG1, MAP3K8, PECAM1, PCK2, EPHX2, KLF9, SEC31A, AR, TRAF2, TFAP2A, IKBKB, PCK1, REL, IGFBP4, TMPO, SMAD2, NEFH, ENO1, ACACA, EGR3, ABL1, SERPINC1,
TXN, FOSL2, HSPA2, SLC1A2, NINJ1, SRM, IGFBP5, MKNK2, PRNP, PDGFA, G6PC1, SDC1, DRD3, CREBBP, TAP1, PPP3CA, TXNIP, SRXN1, IFRD1, DNAJB9, RPS6, GPT, STAT5A, NREP, PER1,
RBL2, EEF1A1, SERPINH1, APOA1, CPE, NAMPT, SLC47A1, ERN1, TF, SCARB1, CEBPD, ADD3, TRIM2, RBPMS, BAG3, PTP4A1, BMP7, EIF5, SELL, KCTD12, COX17, HSD17B4, JAK1, SLC7A5, TRIM22,
CDH2, GLRX, CD74, TNFSF11, ATP5F1B, AXL, HDC, CST3, COX5A, LAMC1, MAOB, PKM, CA2, CYP19A1, SATB1, TUBB, CPT2, SDC4, ALAS2, SLC1A4, ADRA1B, SOCS3, CYP7A1, RELB, WEE1,
GSTA3, CXCL12, THY1, ATP5F1C, LMNB1, SLC19A1, AIF1L, PRKCZ, TPD52L1, CAMK4, ATP7A, S100A11, EIF5A, ARNT, ID3, TCF3, SLC22A9, DPYSL3, ANGPT2, XRCC1, MMP7, STC2, FOXO3, CTSH, IGFBP7,
BACH1, AKT2, HDAC1, TSHB, FHL2, NDUFV2, ECI1, FLNB, CIRBP, EIF3A, SFXN1, ST13, FCGR2A, EDNRA, PPP1R1B, FUCA1, PTK2B, DNMT1, NDRG2, DUSP4, LMCD1, DSC2, SYP, ZEB1, RGS16,
RORA, ANXA1, DCAF8, GDPD3, PPP1R2, CALB1, WARS1, TFDP1, GRIA2, SLC27A2, MCM7, GSK3A, GSTO1, NUSAP1, HSPA9, GABRB1, CRABP2, UBE2I, MAL, SERPING1, ADCY6, ECH1, MARCKS, KCNJ6, NCF2,
FAM107A, SLC2A4, CDA, ACSL6, ACADM, GRIN2A, KIF23, ISG15, PSAT1, MT3, BCHE, NOTCH1, GPX4, MBNL1, SERINC3, COL18A1, SFN, HRK, MAP3K5, ACAT2, INSR, VDR, PLLP, TK2, FABP3,
SESN1, FCGR2B, ERRFI1, GRIN2B, LAMB1, EMP3, ARL6IP5, BMAL1, MAP2K4, DUSP10, SLC6A6, AP1S1, COCH, BUB1B, F2R, LITAF, FADD, NHERF1, SPON1, PALLD, ANXA2, RHOA, EFNA1, GAST, GNAS,
PDIA3, SLC11A2, DDC, NR2F2, STIP1, PDIA4, CES1, SLCO2A1, PRKACB, CTH, F8, RAC1, KNG1, CDKN3, ANXA3, CYP26A1, UGT2B7, FNDC4, OSBPL10, GCK, PHYH, NOCT, RAMP1, PDLIM7, NGFR,
BNIP3L, SLC1A1, NEFL, RBL1, BSCL2, PKP2, BCL2L2, RRM2B, CSRP3, ADAMTS1, TOP1, NFIB, FGB, HNF4A, HSD17B2, C1S, SEPTIN8, RBM17, TRIM38, CHKA, CALD1, IFITM1, H4C3, ATP5F1D, ARRB1,
EI24, LMO7, CYC1, BHLHE40, HAL, ANGPTL4, ORM1, IL2RA, PLIN2, ADRA1D, PYGL, MDK, ABCG1, SKP2, GPNMB, PLPP3, SLC20A1, DUT, LPIN1, EZR, MAP1B, LGALS3BP, NQO2, FDXR, SDHC,
GRB7, ZMYND8, UGT1A9, MGP, HDAC4, NR1D1, GSTT2, F7, SLC1A5, ACE, B2M, PDXK, MT1G, PSMA1, RBBP4, SIGMAR1, SESN2, FGA, MATN2, UROD, BCKDHA, AKAP12, BIN1, ASL, RUNX3,
CYP17A1, PSMB3, PER2, SLC30A1, MAFF, SLC31A1, PROM1, THRA, AURKA, COL6A2, DSP, CDC42, GUSB, DUSP8, XPC, GLS, CDC25C, CBR1, STC1, OGA, UQCRC1, ERBB4, SPSB1, DPP4, ADAM19,
MAP7, ARL4C, KCNJ3, TSC22D1, CYB5A, GSTA2, PGR, MYCN, DBI, PLTP, CAMK2B, ITGB3, SMPD1, DCT, OTC, CLCN3, ARHGDIB, NCKAP1, KRT19, FABP5, TK1, SLC16A1, MAPKAPK2, LCK, CSNK2A1,
IFI6, SERPINF1, BACE1, TTR, ADM, STOM, STAT5B, HIGD1A, COL4A2, CDKN2B, NR4A2, TCF4, SOX4, IFIT1, HTATIP2, ADH1A, CFTR, OAT, ANXA5, CHUK, PTGDS, TRAF5, PLP1, INA, TUBB3,
MACF1, HINT1, GLDC, GRB14, RRAS2, NIBAN1, PNP, NFAT5, ZFP36L1, PLK1, NOL3, VIP, TSPO, PON1, DES, ANXA4, LIPC, TGM2, GHR, CDC25B, THRSP, UGT1A3, BOK, PSMA5, GPAT3,
DPYSL2, CELF2, PGRMC1, CBX3, NUDT4, GSTA1, RELN, GRIA3, COL11A1, RFC3, S1PR1, RUNX1, BCL6, S100A10, GRIA1, IL1R1, PLK2, HPRT1, ID1, ACTB, PDK4, IRF1, TXN2, COL6A1, MAPK10,
AK4, MUC1, PARK7, RAD50, DCXR, ISYNA1, TP53INP1, PTPRD, PTN, BLM, AADAT, CHGA, PRKCI, NTF3, SPHK1, ACACB, DNASE1, DST, PRKACA, GFRA1, EIF4A1, GAS1, IGF2, LIF, HES1,
VEGFC, EIF4E, KCNA5, CD151, KCNMA1, PHLDA2, KLHL24, ERCC1, TSC22D3, PPARD, TEX261, TMSB4X, TDO2, IVNS1ABP, RAB31, ADRA2A, CD55, CYP8B1, PLCG1, ABCC5, ATP5ME, FABP4, YWHAE, PPIA, CYB5R3,
BIK, CEACAM1, PIK3R1, CDK6, GABRA4, RRAS, PPM1B, EP300, CDH11, IL15, CYP3A7, BHMT, HAVCR1, ARG2, STK4, GRINA, KCNK1, DMAC2L, PDCD5, FLNC, TRIB2, PSIP1, PCOLCE, XRCC3, GLO1,
GTPBP1, ETS2, ACAT1, ALCAM, THBD, ACO1, SOCS2, PLEKHG1, LGALS1, AQP4, RASSF1, TGFBR1, BTG3, ACKR3, ADK, ELF3, USP2, AKR1C1, LMNA, MCM6, EVI2A, PFN2, LRRFIP1, PPP3R1, EIF4B,
GRIN1, CD40, SLC17A6, CDC37, BCL6B, UQCRB, SCG2, GRN, DIO2, MEF2C, SLC2A5, TGIF1, TOB1, ACSL5, ARHGAP45, CLIC1, SKAP2, ATP5PO, RAD51, RANBP1, CCS, PMP22, ITGA5, CCNA1, ETS1,
CD40LG, RACGAP1, ACTA1, RPSA, AOC1, PRKAA2, FBLN1, IRAK1, TFF3, PDCD4, CD38, MT-CO1, APOBEC3C, IL13, NRIP1, ATP5F1A, ALOX5AP, CYP4A11, FOLR1, E2F8, CDC20, AK3, LGALS8, FSCN1, CD4,
GZMA, SLC5A5, DNAJB4, NR3C2, HSPA4, CYP51A1, SFRP2, PAWR, MT1E, COL5A2, POLA1, MYH10, RARA, BGLAP, KPNA2, DHRS3, PELO, TUBB4B, GSTA4, PLD1, RET, ABHD4, E2F3, HSPB6, NCOA3,
ERCC2, MCAM, GRM5, FBN1, CYBB, ADA, ADCK2, MSH6, GCNT2, PSMB4, HPCA, YWHAH, PLCL1, KRAS, ACAA1, CARS1, NDUFS1, POU2F1, HTRA2, NFATC4, RPA3, ZFAND5, AQP9, FTH1, TKT,
HMMR, CD69, SLC39A8, ATR, AVPR1A, CDCA7, EIF1, ETFB, MT-CO2, HAO2, NAT2, SULT2A1, PRDX1, CHRNB2, CXCL5, SERPINA1, LIMCH1, CDC14B, CHD2, TRA2A, SLBP, TUFM, MYL9, SH3YL1, SLC2A2,
SIRT1, INHA, DLAT, IFNA1, UGCG, GABRB2, ADORA1, KRT17, NAP1L1, SLC22A4, PTMA, CD34, SARS1, NDUFA5, MLLT11, UCK2, KLF6, ITGAM, COX5B, PCDH7, LSP1, RARB, NUCLEOLIN, MAP3K1, ENPP2,
HIBADH, ATG7, MGST1, ENDOG, GRPEL1, PDPK1, HSPA1L, GABRB3, GLUD1, KLF5, RXRG, AKR7A3, NCOA1, GSN, ADORA2A, PLCXD1, AFP, SELENOP, HBB, EIF1AX, SLC25A19, PCBP1, MME, CD9, RPL6,
ARHGDIA, ANP32A, BDH1, SDHB, PXN, SRPX, CCL20, ACAA2, ADRA1A, TPM3, ATF6, ALDOC, PFKP, PF4, PHLDA3, MCM10, HDAC2, CCT2, GABRA2, CALB2, B4GALT1, FZD5, PRKAR1A, MYL2, TPMT,
HLA-A, LARP6, TOMM70, NDUFS2, SIVA1, ADIPOR2, DBP, AGTR2, HSPH1, BCL2A1, TGFBI, PSMB2, PRDX6, MCM2, SLC10A1, IDH2, FUBP1, TIMM10B, ACTR3, KCND2, KIT, OLFML3, IER5, E2F2, FMO2,
PPP5C, RGL1, SEPTIN4, OLR1, CDO1, BLVRB, WNT5A, GGT1, ISLR, CIB1, KLHL28, CUBN, QARS, IL15RA, SERPINI1, LTBR, PRKAB1, CD274, PPM1A, ELOVL3, ETFDH, OGT, SLC7A2, GAD2, SOX17,
H1-0, RPS19, FEN1, RBP1, FGFR3, AGTR1, HSP90AB1, A2M, GOT1, TMEM185B, PMEL, RGS8, RFTN1, SUB1, ACP1, MORF4L2, PGK1, BUB1, MCM4, CYP4B1, SLC6A2, HELLS, RHOQ, MTUS1, APOC1,
TST, IDH3A, IDI1, AURKB, NPM1, AKR1C2, PLAUR, SYT7, TAGLN3, RND3, BRAF, IL6R, ACSL3, ITGB2, MMP14, LAMP2, SLC16A6, THNSL2, CIDEB, PCCB, ALDH3A1, RGCC, UBE2L6, SLC13A2, ATP5PD,
ABHD2, SET, DPYSL4, STX3, PLPP1, MEOX2, NFATC3, GBP1, WT1, JAK2, MCM5, PROCR, EEF1G, LEPR, AQP3, PGD, TAFA5, TERT, FANCG, ATRX, EMP2, GART, HDAC3, DMD, ALDH6A1,
PRDX3, AOX1, FNBP1, TRAP1, RAD23A, DNAJA1, PIM1, PIDD1, ITM2B, MFN2, GRIK2, RETREG1, CRIM1, DUSP16, SRI, MOK, RXRA, WTAP, TLR2, ITGB5, TRAF1, KYNU, TNFRSF19, CFD, HTR1B,
ACP5, SRD5A1, SOD3, RIPK2, TUBA1B, SDS, SERPINA6, GARS1, OPRL1, UQCRC2, GDF10, DDX17, GPSM2, PSMB1, PAM, PEBP1, BAG1, CYP27B1, MX1, PLAGL1, MTR, SST, CCNF, LHX2, KIF3A,
AQP2, TRIM28, SMTN, TBC1D4, UQCRFS1, PECR, HLA-G, H6PD, PPIB, MXI1, AMFR, PKN2, MEF2A, SERTAD4, SLC2A6, NFKB2, CBR3, CYP26B1, HMGA2, ANGPT1, BDKRB1, THRB, ACLY, TGFB3, CCR5,
PIK3C2A, EFEMP2, NDUFB2, SCG5, TBX21, NDUFS3, ARHGAP5, ACADL, POSTN, TUBB2A, C1QA, SYNE1, TPP1, GPT2, SCN5A, CMBL, SLC15A1, CDK7, SLC25A5, RPL23, NFIC, FBXO32, CYP24A1, LAD1, PBX3,
SLCO4C1, EHHADH, GSTZ1, IL23A, SLC6A8, MVP, IL3, CFB, XRCC4, TUBA1C, MPZL1, PFKFB3, PLPP2, MCCC2, RTKN, DPP3, HSD3B2, UGT1A10, SELP, SYNCRIP, FMO3, HLA-F, CYP26C1, PRELID3B, EMP1,
FADS1, ELOVL6, AGR2, SHMT2, KAT2B, DBN1, DENND2B, PITPNC1, BCL3, MAPKAPK3, CTBP2, MAP3K12, MXD1, KIF1B, COL2A1, PRPS1, TUBG1, TJP3, SNRNP25, HEXA, NEU1, STRIP2, ELMO1, NCALD, NRN1,
MBD3, TRIM63, AK5, NFKBIB, APOA4, CHI3L1, KRT7, FSTL1, KCNJ8, UGDH, ERP29, MT1X, SMAD4, PDIA6, MYBL2, SLPI, HNRNPA2B1, CD86, SERPINB1, SLC25A30, RGS10, PDGFRA, PSD3, MAPK7, OCLN,
GJB2, DNMT3B, FGF1, ARG1, CBLN1, SLC23A2, WFDC2, PLOD2, MT1F, SHMT1, RAMP2, ILK, SOCS1, STAT2, NDUFB3, CPSF6, NETO2, NR1H3, HRH1, DUSP5, AREG, RRAD, RCAN1, SPTAN1, DAG1,
YY1, DDR2, EDEM1, ATXN1, KRT23, RAB4A, COX7B, PTPRE, ST3GAL6, HMBS, LOXL1, EIF4A2, SORL1, BGN, FDPS, SLCO2B1, GPD1, FABP7, AP2B1, NRIP3, BUB3, OS9, METRN, CUX2, MAGED1,
ARPP21, NDUFA1, CKS2, BAMBI, LOXL2, ANG, SPON2, ATP6V1A, IRF9, LY6E, TDG, COX6C, PFN1, FXYD3, TIPIN, PDLIM2, COX6B1, NDUFAB1, MYO6, TMEM243, DENND4A, DHX30, EFNA2, ANPEP, LEF1,
ATP2B1, TTK, SMAD3, NFIL3, MB, ACOX2, HTR2B, AHSG, ITGAV, EZH2, EPRS1, CLPX, AGPAT4, NDUFB6, ACIN1, GJB1, SNRPA1, JAG1, FKBP1B, REEP6, GSPT1, MBD1, SLC12A3, BST2, PTTG1,
YWHAB, PPIF, HSD17B10, ADCYAP1, ASPH, ZBTB16, TIA1, WNT4, VCL, TRPV1, DNAJC3, NRG1, HSD3B1, HAND2, SLC75A1, SHOX2, RBM34, ACP6, FAM171A1, SYT13, CNNM2, UBA52, RASL11B, UBE2D2, SLC7A8,
CYLD, CRY1, CDC7, PDK1, KANK1, MFAP2, PTX3, FAABTP, DEPTOR, RAD17, DRD4, PLSCR1, ANKRD1, PDE4DIP, COPS6, TMEM267, MGST3, CAPN1, EHMT2, CD52, TCN2, GAS7, L1CAM, LAMB3, CD59,
GRB10, CAPG, ENO2, CXCL9, ATP1B1, KEAP1, INTS15, FBL, ART3, UBE2J1, UQCR11, LIMK2, ATOX1, GABRA6, MYCBP, PPP2R5C, TBL1X, ECI2, NFKBIZ, SPTBN1, NRF1, LCAT, FXR2, UTP3, NIFK,
AP3S1, CLCN4, PIK3CA, EARS2, ACSL1, DLD, MAP4, EFHD1, DKK3, CNTF, ATP5F1E, EIF2S2, MANF, DAXX, GFRA2, ARHGEF7, ELOVL2, KLF2, RBP4, MGLL, GABBR1, BARD1, NOLC1, SLC16A3, ISG20,
SLC17A7, IGSF1, FGG, SLC32A1, MR1, MACROH2A1, GRIK5, BORA, PDLIM4, CUL4A, MSH3, TSPAN4, DLST, MAD2L1, F5, FKBP4, XRCC6, CREG1, GLRA1, TRPV6, IMPDH2, ZBED1, RPAIN, ERCC4, SDF2L1,
SMAD1, TRIM26, SNAI2, ELMOD3, ELOVL5, HPS1, PBK, RGN, CCL7, ACOX1, HFE, CYP27A1, CAVIN3, RAPGEF4, RIOK3, CTTN, CACYBP, DDR1, CCPG1, ESR2, ITGB7, TYK2, CAPZB, RASGRF1, NEAT1,
COX7A2, MLLT3, LTBP2, MIF, MOCOS, SMC3, KDM4B, RRM1, PRKDC, ACTG1, SLC1A3, PC, HPX, SULF2, DFFA, HTR7, HHEX, CSK, DGAT2, PSEN1, RPL7, NR2F6, SLC10A2, SP3, CA12,
CAPRIN1, PTCH1, PSMB9, GSTA5, CIDEA, SMOX, TSC2, OSMR, PTGER2, MLH1, PTPRC, OGFR, SYNM, TMCC3, G6PC3, REM2, ITGB1BP1, FMN2, LDB2, CRKL, GMDS, AGPAT2, PAIP1, EIF2B4, FBP1,
ADAM17, OGDH, SFTPB, PSMC5, GNAI1, INSIG2, TRMT44, NASP, AGRN, NET1, CLDN7, SMAD7, ADCY9, RAD54B, TMED9, REV3L, BPTF, PAPSS2, PLK3, TENT5C, NDUFS5, GTF2I, CD83, CENPF, PDHB,
UBL3, EIF3B, MAP4K4, CRIP2, NDUFA9, TRAFD1, ALOX12, MEP1B, PRR16, ANKRD28, STYX, THBS2, SKIC8, PDGFB, MFGE8, CD47, ID4, PLA2G2A, HK2, SOX9, UGT1A7, NCF1, NAT1, IFI30, BASP1,
NPY1R, QSOX1, ANK3, H2BC21, SLC25A1, PTPN13, INPP1, GLRX3, ATP5MF, GFPT1, KCNB1, RBM14, ASIC2, CDV3, ADRB3, SH3GL1, ZBTB18, CHRNA4, ATP10D, DNAJC15, EYA2, SENP6, NT5C2, HUS1, SLC18A2,
HAMP, CD68, SORBS1, ACTN1, GPC1, RFC5, UBB, PGM1, TOP2B, GINS1, SUCLG1, ALDH3A2, HMOX2, ARRDC3, PML, CRAT, PNPLA2, SYT1, BAIAP2L1, CD81, MPZ, PDLIM5, RHOBTB3, GPM6A, TFF1,
ZNF202, CDCA8, CEBPG, GPD2, SREBF2, RTN4, RNASE4, SCT, CHAF1A, CACNA1C, IL33R, MAGEA6, GSS, ABI2, TPD52L2, EPG5, LIN7B, MRPS12, DVL2, NANS, NAP1L5, TRPM6, MANBA, SH3GL3, SUMF1,
RBM4, SLC6A18, HLA-DRA, PHKA2, IL27RA, ABCA8, LYPLAL1, STBD1, CTSE, PXMP2, ARHGEF2, NDUFA3, SLC20A2, PCLAF, CPNE8, KLF13, ENO3, LIG1, POLE2, HMGA1, EEF2, RAD51C, HNRNPH1, EIF4G1, NME2,
RAD23B, RETSAT, SLC25A10, MTSS1, PPM1D, CTNNBIP1, TMEM125, CCL4, DAB2, DGAT1, TRIB1, CALM1, CLDN1, NUCKS1, NCOA7, FANCC, MYOD1, DHRS9, ABCA5, TAX1BP3, RAB20, DYNC1H1, NAB1, SMPDL3A, ATP6AP2,
SLC25A13, BMI1, FRMD4A, CALM3, ENTPD5, CDH13, FANCD2, ZBTB20, SLC6A20, MXRA7, FGFR1OP2, PHF1, ULK2, HDAC9, PDE8A, SAMM50, QKI, DNMT3A, ITGB4, CDCA3, UPP1, DECR1, FGFR1, SERPINB5, HOXA1,
MMP12, PVALB, ENPP1, SLK, SNCG, F12, CSTA, GNB2, DDAH2, GALM, ATP5MC3, LHFPL6, SERP1, NEXN, AACS, SMOC2, MYOF, AQP1, TMEM108, U2SURP, NDUFA8, ISG20L2, OLAH, ULBP2, RHNO1,
SCNN1A, PRKAA1, KLK3, ZNF544, MUCL1, HMG20B, ZNF552, MPC2, EXOSC10, HERC5, P2RX5, PCBP4, HCLS1, CACFD1, HNRNPH3, ERP44, EIF6, SLC25A11, TXNL1, ZFP36L2, OXTR, YWHAZ, FOXA1, TUBB2B, CYP2S1,
CADPS2, SORBS2, MLXIPL, SLC6A12, NEK6, NTSR1, TMEM158, CSTF3, FLOT1, CENPU, MTHFR, XAF1, YARS1, GABARAPL1, C2, CANX, TBX3, FGFR2, CFI, AIF1, DNAJB6, GRM1, RPS6KA1, SORT1, FST,
SHBG, SBSPON, MAP1A, FANCL, CHCHD3, TCEAL9, MTFR1, SYTL2, SLC25A23, MTAP, TOR1A, SH3BGRL3, SMARCD2, EFNA5, PEX3, MBD4, ADI1, ABLIM1, PTPN3, FOXP3, ARID5B, NT5E, TRPV2, NDUFA7, LBH,
MAP1LC3A, CLDN4, IRF7, PSMA6, CSF3, HAND1, UGT8, PTGIS, GLB1L, ATP1A2, NAALAD2, TNFAIP2, MRPL57, PPP3CB, PLA2G12A, ACADSB, SSR1, TFDP2, CCNH, MEST, ARRDC2, SLC15A2, DUSP14, P4HA2, SLC25A3,
SON, NRTN, SLC67A1, NSF, SUCLG2, CSNK1A1, RBM3, P4HA1, NTRK1, PODXL, CYP7B1, TMC5, KIFC3, DDHD1, PXMP4, MPZL2, GNG2, SNN, APLP1, EZH1, ASGR2, GTPBP4, PJA2, KITLG, TRIAP1,
HDHD3, ZIC1, SFPQ, PRRC2C, ZNF200, PROSER3, SYTL1, ORM2, CCKBR, SNAP25, COQ8A, CTSK, GATM, PON2, GBP2, SLC25A37, COX6A2, TFAP2C, RPA1, UBE2D3, GNG11, CSE1L, MTHFD1L, SYNJ2, PTPRG,
CLIP1, DTYMK, TSPAN8, PPP2R2A, GOLGA8A, ACVR1B, LSM7, RNF113A, PEX11B, AP3S2, B3GALNT2, SAV1, GPR137C, F10, FAT1, TMBIM1, PRKCSH, ATOSA, PKD1, H2AZ2, CMTM6, HSPB3, BMP2K, LUM, UBE2K,
GFI1, MBNL3, NKX2-1, CLDN3, IL7, PPM1G, COPE, PIP5K1B, CPS1, DAPK3, FZD4, RPS6KA2, SDCBP, GLS2, NPR1, CDH5, SRSF3, RSRP1, PNPLA3, CTSS, EPAS1, IGF2R, CLIC4, SHH, ALDH7A1,
SRSF1, ALPL, GPAM, PCSK2, KCNA3, KLK6, SERPINA5, RFC1, NOVA1, NAA15, PATJ, AGTPBP1, AGTRAP, RRAGD, SOCS5, COL13A1, KCND3, SEM1, PPAT, GTF2H3, RHOT2, AMMECR1L, GAB1, LRRC47, GNG3,
MMD, SCPEP1, MAN2B2, CDC42SE2, MRM2, ZBTB24, AFMID, SIRT4, NME4, NPM3, SRSF4, PKNOX2, ST8SIA3, RTCA, PEX7, IFT20, HDGFL3, PPP2R2B, AMY1A, KRT5, PSMA4, RPS6KA3, FABP2, FOXA2, APCS,
KIF2C, ABCC12, HNRNPA1, PRIM2, CBX5, RARG, PRF1, ELN, FZD1, LAMP3, ABCD3, TRAF4, ITIH4, ADH4, PPBP, STK17B, HSDL2, FMO5, NTS, HOXA5, HNRNPD, HCRT, SLC14A2, GGPS1, SAMHD1,
EXOSC4, GPRC5B, ETV6, MED13L, NDUFV1, HTRA3, GIPC1, TNFRSF1B, OGG1, EBP, ACADVL, TMSB10, HAS2, EPB41L2, ICAM3, MAN1A1, CUEDC2, CCDC51, TAF5L, NEU2, KLRK1, PEX1, GDF11, TMEM41B, RASGRP1,
HNRNPU, PINK1, IFI44, HDAC5, PCTP, PSMC6, TGFBR3, COL7A1, SYK, HNRNPDL, PTGER4, HSPA6, BDKRB2, TMEM163, MTCH2, EOMES, RGS17, ARL6IP1, SDHD, CLN8, PBX2, NMU, SLC44A1, LZTFL1, ATG12,
FOXA3, STK17A, SNRPB, RPS14, FAIM, IL33, CA3, NFIA, FANCI, SLC7A7, FADS3, DHRS2, MPG, RPS3A, LRG1, SLC46A1, ST3GAL1, ST3GAL5, EEF2KMT, TUBA1A, CCK, DHCR7, FOXJ2, CTSG, HNRNPL,
CCL21, RND1, CGA, SLC25A20, VIPAS39, LIPE, SPRR2D, SPATA18, FOXF2, KIFC2, YTHDF2, IFI16, LCP2, PRPF18, MDFIC, DPAGT1, CAPN10, PI4KB, CBS, GTF2H5, RBM24, UBTF, CCAR1, ZFPM1, KRT4,
PAFAH1B3, DLG4, STK38, TNFSF13, VASN, PCSK6, GLIPR1, FSHR, CACNA2D1, DLG1, TSHR, DBF4, TPM2, FBLN5, NNT, SOX18, GZMB, HBP1, ACTC1, MGST2, NEDD4L, AHNAK, CXCL14, IFNGR1, ATP7B,
GAS6, CHRM1, ZFP36, IL24, NR5A2, MAFG, GSTK1, CALM2, RGS1, PLA1A, GRK5, SLC5A3, CSNK2A2, PBX1, PSMC3, TM4SF1, IFITM3, NAB2, ELAVL1, PABPC1, DUSP2, APLP2, ETHE1, SSX2IP, ABCB6,
PKIA, GALNT10, GALNT3, IRX3, CRYAA, NPTX2, COL15A1, MEF2D, FOXC1, ADD1, CLDN11, WDR19, VAV1, TRIP6, UGGT2, ABCA7, IL17RA, FAM3C, SRPX2, SEC61G, VPS41, U2AF1, ACOT1, HEMK1, DOK2,
CSGALNACT1, BTBD2, PSMB5, DDAH1, SORD, XPA, RASD1, HNMT, DDB2, SLIT2, TTC3, CAD, ENPEP, ATP5MC1, GLRB, CRYBA4, ZNF45, TOP3A, DNAJC4, MYLK, OPA1, HTR1D, FAM111A, CBX7, MRPS18B,
CDCA7L, NPAS2, FXYD1, HMGN1, GNAT1, KCNJ5, FILIP1L, NFE2L3, FRMD4B, ABAT, SC5D, MMP10, PGAM1, COX4I1, AZIN1, DCK, SLC13A3, PSMB10, MAP3K6, RPS27L, HP, P4HB, LIN7C, KRT6A, APBA3,
SLC28A1, LANCL1, DNAJA3, PLXNB1, NRAP, NDUFA10, ATG3, MLX, MDH1, VASP, CDC42EP3, SLC31A2, EFHD2, MIR34A, PSMA3, ITPKA, PLA2G1B, PRDM2, SYNGR1, BCAT2, CDC45, NME7, JAG2, MPST, LRBA,
CSF1, CCNI2, SLX1A, ZFAND6, SARAF, AMACR, PRDX5, ESD, RAC2, BSG, ASPA, FGF21, MYD88, NR6A1, ABCB5, RAB29, GEMIN8, KCNK15, SGCE, MRO, PDE6A, MDP1, PSMD12, HSPA4L, TRAF6,
VKORC1, SFTPC, KMT2A, HADHA, FOXQ1, HPSE, ADAM10, CPN1, NOTCH4, SLC25A33, BLOC1S6, LIAS, DLX5, ENTPD1, SSR4, ZC3H13, PSPC1, TULP3, PNMT, ATP6V0D1, DDX50, NDUFB5, CAP2, CHDH, MMP23B,
BRCA2, RAB21, H2BC4, FBXO9, NOL8, OSBPL8, HES5, UGT1A5, CXXC5, TENT5A, CCN4, ZNF207, CEP68, ADAMTS9, ENPP5, RCOR1, SLC22A11, NARS1, GNAI3, GPR88

Link: http://ctdbase.org/detail.go?type=disease&acc=MESH:D009325
